DNA-templated transcriptional preinitiation complex assembly (GO:0070897)
Saccharomyces cerevisiae, YeastEnrichr library GO Biological Process 2018

Set type: genes annotated to a Gene Ontology biological process

Genes (38):
HOT1, TAF7, PGD1, BRF1, NHP6B, TAF1, BDP1, SIN4, GAL11, TAF8, TFG2, TAF13, TAF14, TAF10, TAF3, SRB5, TAF11, SUB1, TFG1, MED6, NUT2, TAF6, TAF12, TOA2, ROX3,
MED2, BUR6, TAF9, NCB2, SPT15, TOA1, NHP6A, TAF5, TAF2, TAF4, SUA7, MED11, SRB2
